Set: regulation of interleukin-5 production
Species: Homo sapiens
Database: Harmonizome dataset GO Biological Process Annotations 2023
Description: Any process that modulates the frequency, rate, or extent of interleukin-5 production. (Gene Ontology, GO_0032674)
Link: http://amigo.geneontology.org/amigo/term/GO_0032674
Set type: biological process
Association: gene-biological process associations from curated gene annotations
Measurement: association by literature curation

Genes (13):
CRLF2 GATA3 IFNA2 IFNL1 IL9 LEF1 LGALS9 LILRB4 PDE4D PRKCZ RARA TNFRSF21 TSLP
